Organism: Homo sapiens
Source: miEAA, NPInter precursor

microRNAs (4):
- hsa-mir-191
- hsa-mir-148b
- hsa-mir-148a
- hsa-mir-6807

microRNA set: TBC1D9B
